# post-embryonic hemopoiesis

Organism: Homo sapiens
Source: Gene Ontology annotations
Aspect: biological process
Evidence codes: IEA electronic annotation; IMP mutant phenotype; ISS sequence or structural similarity

The stages of blood cell formation that take place after completion of embryonic development.

Genes annotated directly (3):
- JAK2 (Janus kinase 2): involved in, IEA
- KAT8 (lysine acetyltransferase 8): involved in, ISS; IEA
- KLF4 (KLF transcription factor 4): involved in, IMP (occurs in erythroid lineage cell) PMID:21539536

Identifier: GO:0035166
Synonyms: post-embryonic haemopoiesis
Parent terms: is a hemopoiesis; part of post-embryonic development
